# Abnormal superior cerebellar peduncle morphology

Organism: Homo sapiens
Source: Human Phenotype Ontology gene annotations

An anomaly of the superior cerebellar peduncle.

Genes with this phenotype in their diseases (1):
- FLI1 (Fli-1 proto-oncogene, ETS transcription factor): Peripheral primitive neuroectodermal tumor (ORPHA:370348, very rare)

Further genes annotated to more specific terms (11):
AHI1 ARL3 CEP290 CLCN3 CSPP1 INPP5E KIAA0586 LAMA1 NPHP1 TMEM216 TMEM67

Identifier: HP:0011932
Synonyms: Abnormality of the superior cerebellar peduncle
Parent terms: is a Abnormal pons morphology; is a Abnormal cerebellar peduncle morphology
Child terms with annotated genes: Thickened superior cerebellar peduncle (4); Elongated superior cerebellar peduncle (10)
